Hypoamylasemia
Homo sapiens, Human Phenotype Ontology gene annotations

The concentration of amylase in the blood circulation is below the lower limit of normal.

Identifier: HP:0410289
Synonyms: Decreased circulating amylase level
Parent terms: is a Abnormal circulating amylase concentration

Genes with this phenotype in their diseases (4):
- SBDS (SBDS ribosome maturation factor): Shwachman-Diamond syndrome (ORPHA:811, frequent)
- DNAJC21 (DnaJ heat shock protein family (Hsp40) member C21): Shwachman-Diamond syndrome (ORPHA:811, frequent)
- CNOT1 (CCR4-NOT transcription complex subunit 1): Pancreatic agenesis-holoprosencephaly syndrome (ORPHA:556955, frequent)
- EFL1 (elongation factor like GTPase 1): Shwachman-Diamond syndrome (ORPHA:811, frequent)
